Organism: Homo sapiens
Source: Enrichr library PFOCR Pathways 2023
Set type: genes read from a pathway figure of a published paper
Resource: https://pfocr.wikipathways.org/

Genes (14):
- CCND2 (cyclin D2)
- CDK4 (cyclin dependent kinase 4)
- CDK6 (cyclin dependent kinase 6)
- CDKN2A (cyclin dependent kinase inhibitor 2A)
- CDKN2B (cyclin dependent kinase inhibitor 2B)
- CDKN2C (cyclin dependent kinase inhibitor 2C)
- EGFR (epidermal growth factor receptor)
- MDM2 (MDM2 proto-oncogene)
- MDM4 (MDM4 regulator of p53)
- MET (MET proto-oncogene, receptor tyrosine kinase)
- NF1 (neurofibromin 1)
- PDGFRA (platelet derived growth factor receptor alpha)
- PTEN (phosphatase and tensin homolog)
- TP53 (tumor protein p53)

Gene list: PMC4372648 F1
Study: PMC4372648
